MMV011099
Homo sapiens, Probes & Drugs

Targets (8):
- ALDH1A1 (aldehyde dehydrogenase 1 family member A1): biochemical pActivity 4.55
- DHOD: biochemical pActivity 7.33
- FTL (ferritin light chain): biochemical pActivity 4.65
- HIF1A (hypoxia inducible factor 1 subunit alpha): biochemical pActivity 5.4
- KMT2A (lysine methyltransferase 2A): biochemical pActivity 4.5
- MEN1 (menin 1): biochemical pActivity 4.5
- PFF0160C: biochemical pActivity 7.33
- RORC (RAR related orphan receptor C): biochemical pActivity 4.82
